# Spermatic Cord Torsion

Organism: Homo sapiens
Source: DisGeNET, all sources
Class: Disease or Syndrome

Score 0.1 to 0.3 (3):
- CASP3 (caspase 3)
- HSPG2 (heparan sulfate proteoglycan 2)
- B4GALT7 (beta-1,4-galactosyltransferase 7)

Score below 0.1, mostly text-mined (20):
- NUCB2 (nucleobindin 2)
- SERPINA3 (serpin family A member 3)
- ACTG1 (actin gamma 1)
- ACTG2 (actin gamma 2, smooth muscle)
- ALB (albumin)
- BCL2 (BCL2 apoptosis regulator)
- DNASE1 (deoxyribonuclease 1)
- DPP4 (dipeptidyl peptidase 4)
- EPO (erythropoietin)
- FOXO1 (forkhead box O1)
- HIF1A (hypoxia inducible factor 1 subunit alpha)
- HSPA4 (heat shock protein family A (Hsp70) member 4)
- INSL3 (insulin like 3)
- RAF1 (Raf-1 proto-oncogene, serine/threonine kinase)
- FHL5 (four and a half LIM domains 5)
- ACOT7 (acyl-CoA thioesterase 7)
- SMUG1 (single-strand-selective monofunctional uracil-DNA glycosylase 1)
- ACTBL2 (actin beta like 2)
- POTEKP (POTE ankyrin domain family member K, pseudogene)
- POTEM (POTE ankyrin domain family member M)

UMLS: C0037856
